# Sodium Calcium exchangers

Organism: Rattus norvegicus
Source: Reactome, Enrichment Map gene sets
Note: members projected from human orthologs

Genes (11):
- Slc8a3 (solute carrier family 8 member A3)
- Slc24a4 (solute carrier family 24 member 4)
- Slc8a2 (solute carrier family 8 member A2)
- Calm3 (calmodulin 3)
- Slc24a2 (solute carrier family 24 member 2)
- Sri (sorcin)
- Slc24a1 (solute carrier family 24 member 1)
- Slc8b1 (solute carrier family 8 member B1)
- Slc8a1 (solute carrier family 8 member A1)
- Slc24a3 (solute carrier family 24 member 3)
- Slc24a5 (solute carrier family 24 member 5)

Identifier: 10185525
